microRNA set: NONHSAG055349
Species: Homo sapiens
Database: miEAA, NPInter precursor

microRNAs (1):
- hsa-mir-122
